# IQ CaM bd region

Organism: Homo sapiens
Source: Enrichr library Pfam InterPro Domains
Set type: genes whose proteins contain a domain or belong to a family
Resource: ftp://ftp.ebi.ac.uk/pub/databases/interpro/

Genes (79):
CAMTA1 MYH7 IQCC MYO18B CEP97 SPATA17 MYO1C MYO1E IQCF3 MYH1 IQCB1 IQCN MYO15A MYO1A MYH14 OBSCN MYO19 SCN8A INVS MYO1H SCN4A SPA17 MYO18A IQCF1 GAP43
SCN1A UBE3B SCN9A DRC11 MYH13 MYH11 LRRIQ4 SCN10A MYO10 MYO7A RNF32 MYO1F PPEF1 UBE3C IQCK IPR000048 MYO6 DRC9 MYO1B IQSEC1 MYO3A IQGAP3 MYH9 IQGAP2 MYO16
MYO1D MYH3 NRGN CEP131 MYO7B LRRIQ3 IQCF2 DRC10 DCAF6 MYH10 RASGRF2 MYH2 IQSEC2 IQGAP1 SCN3A IQCJ LRRIQ1 PPEF2 SCN5A MYH8 CAMTA2 MYH4 IQCH IQCE MYO5A
RASGRF1 IQCF5 MYO3B SCN2A
